Gene set: plscr1
Species: Homo sapiens
Database: Harmonizome dataset GeneRIF Biological Term Annotations
Description: phospholipid scramblase 1.  (NCBI Entrez Gene Database, 5359)
Set type: biological term
Association: gene-biological term associations from literature-supported statements describing functions of genes
Measurement: association by literature curation

Genes (17):
BACE1, CD4, ECM1, EGFR, IFNA1, ITPR1, LAT, LYN, MS4A2, OCLN, PLCG1, PLSCR1, PLSCR4, PRKCD, PRTN3, RIGI, SLPI
